Gene set: PMC4224449-pone.0112193.s009.xlsx-PPI MODULES CLEAN MAP Merg OUT-Symbol TCF23
Species: Homo sapiens
Database: Enrichr library Rummagene transcription factors
Study: PMC4224449
Set type: gene sets mined from supplementary tables of open-access papers
Resource: https://rummagene.com/

Genes (923):
GSC, VIPR1, SMAD2, HSPB1, TMSB4X, C1QC, RECK, HSPA1B, CERK, TOR4A, HLA-DMB, IGF1R, TGFB1, TRAF6, MGMT, ACAT1, DDC, MAPK10, GCAT, ADA, TERF2IP, ISYNA1, VIM, CTSG, MYOD1,
MYO5A, MAT2A, CD74, MINDY3, ABCG1, HOPX, PPP6R3, TPM3, NKAPD1, ATP6V1B2, MAFB, MEOX2, SELENOP, CCL15, ENPEP, SUMO3, STK3, NREP, FKBP1C, LCN2, MAPK11, PRKCA, LY96, VTN, CDKN1A,
CALM1, FXYD6P3, EIF4E3, IFITM2, BMP2, EGFR, SEMA6D, TSNAXIP1, GTF3C4, ARMC1, ABCG5, SP140L, CCR3, GNB4, C5AR1, DUSP16, MOB3A, KCNJ2, ADAM17, CSN1S1, ABAT, TMED4, HLA-DRB4, ADORA3, BCL2A1,
ECT2, C1QA, PTPRO, RGS10, MME, ENC1, LDHB, SUMO1, LBH, CELA1, BTN2A1, AP1S2, ABCC2, B9D1, LY86, LOX, NARS1, SPINK1, C1QB, SLFN12, HAGH, ITGAL, CASK, ISG15, ALDOA,
FZD8, FBN1, PSMB10, EIF4G2, ROBO2, TRAF3, CIDEA, H2AC8, RAMP1, FLNC, ERG, CRIP1, PINK1, MMP15, USP3, CCN2, ICAM2, BGN, APP, MYBBP1A, NID2, APAF1, EGF, RALGDS, SIGLEC5,
UBD, TLR4, ASNS, APMAP, PLA2G4A, AP1G2, ZAP70, WIPF1, SLC10A4, AKR1C3, SERPINA3, H2AC4, SYK, GMFG, ARL8A, NOCT, GNAI2, GPNMB, LENG1, ARRB2, GCHFR, APBB1IP, RDH10, FABP2, CD276,
SLC43A2, BTN2A3P, TCIM, RGS5, JDP2, PSMA3, RGS2, RPAP1, KLHL13, TAGLN2, RHOC, SMURF2, ATF3, SLC25A13, IL2RG, TMSB10, CXCL13, LRRK2, HOXA3, HELLS, ECSIT, ZBTB4, PRAF2, SMAD4, IGSF6,
TUBB6, PFN1, CLIC1, ZNF687, NPDC1, TFPI2, TNFRSF1A, GCNT1, ADD3, CASP6, CNDP1, CXCL3, TERF2, MT2A, GPX8, SLA, COTL1, CTSE, LTB, GNA14, TERF1, LPCAT1, SMARCC1, SPSB4, APOA1,
CCNA2, CCR1, IGFBP7, TRIP13, BLOC1S2, EPCAM, NSFL1C, SRD5A1, PSMB8, ARF1, LCP2, RABGGTA, PTGS1, CLEC4F, COPS5, YWHAQ, PSME2, PRR13, IL2RB, AHNAK, FCGR3B, DBNDD2, HLA-DQA1, TMBIM1, ATP1B1,
BRF2, KLHL1, NAP1L5, IGF2, DLG3, FLT1, MYL9, CCT6A, LRRC28, CALCOCO2, INSIG2, HPCAL1, GNA11, NUPR1, PLEKHB1, IGFBP1, CCNB2, TFEC, CFD, CD7, IFI35, MET, APOE, SNX7, SP140,
RMND5B, RAB40A, CMTM3, KIT, NFKB1, SNTA1, CXCL2, CASP1, EXOSC10, PTGER2, NOX4, GNB1, NNMT, PRKCB, BANF1, VHL, GRB2, ST14, DOCK7, PMEPA1, SNAP29, LGALS1, APPL1, IKBKE, MKI67,
ESR1, TUSC3, ABCB6, INHBE, RAB31, OTULINL, ACTL7A, ATP1A1, HLA-DMA, TMEM165, THRA, PLXNA1, MBP, NHSL3, CLEC4A, FKBP1A, HLA-DRB1, LMNB1, BICD2, MYOC, TP53I11, AZIN1, CAV1, FRMD8P1, IRF8,
NCAM1, CYP2C18, FRMD8, PFKP, IQGAP1, PLCG1, CXCL10, ACTN1, COL12A1, LUM, SLC25A24, SGCB, HLTF, RELA, TRIM59, PLPP2, CFP, FOS, EZR, ACTC1, AGL, SENP6, CKLF, HGS, ACKR3,
CD40LG, CTLA4, PLA2G12A, STAT5A, FCN2, PTN, RAB30, GET1, CASP5, HSP90AA1, DNAJB5, GZMA, RPS12, AP3D1, RBL2, UNC93B1, GSN, EIF5A2, SERPINB9, GSTA3, IL7R, SRI, TRIM24, MED13, ERBB2,
BLVRA, ZFYVE16, CD163, RPAP2, ANXA5, PTER, KLK1, HNRNPA1L3, NDRG1, CSF1R, NEK6, HTT, TAP2, ARHGDIB, S1PR1, TTN, ACVR1, MYO1F, FXYD1, TMEM65, ACSL1, GNAQ, CAPN1, RTN4, COL5A1,
SELP, SMC2, AUP1, TCF4, GSTA1, MDH1, PLIN2, TUBGCP2, SKAP2, CRYAB, CYRIB, NMI, NIPBL, TGFB3, NFKBIE, VSIR, PRKAR2A, SLC17A1, ABCG8, NR1H2, ROPN1L, SLC19A2, CDK1, BCL2, PDZK1,
MGP, TINF2, CXCR1, CD48, PRDX4, SOX4, SERPINB3, AKT2, TMEM106A, COLEC12, FAT1, PSMB9, SLC25A4, SCAMP1, SPTAN1, BDH1, HIP1, SNAPIN, RHOQ, LBP, PSMG3, TUBA1C, FCN1, SGCA, S100A11,
GFRA1, ESD, SLC4A4, HLA-DRB3, STEAP4, TPM1, VOPP1, NQO2, TIMP1, MNDA, KRTAP4-11, RIT1, PRPF8, ELOC, PDZRN3, MAP3K8, PTPRC, THBD, RAB40AL, KIF2A, SOAT1, LYZ, ECI1, PKLR, SERPINB4,
RNASEL, LCP1, JUN, CELF2, STAU2, THYN1, IVD, DRAM1, VAV1, TYROBP, TRAF2, KRT19, DLG2, CAVIN3, TFIP11, HSP90AB3P, NUCB1, HLA-DRB5, CEBPD, GRN, DLG4, CUL3, AIF1, PLP2, NCAPH,
KLHL34, PLTP, HSP90AB1, CCR5, KRTAP4-7, DDOST, SMOC2, G6PC1, LGALS3, PKM, HDAC2, PLAU, HSPB3, FSTL1, CAMK2D, CD86, TRADD, SPP1, SHBG, PRKACA, MYADM, ATXN1, NCOA1, FCER1G, NCK1,
GULP1, CXADR, PTPN6, AP3S1, NRG1, CXCL16, EPB41L2, PPP1R3C, LIMK2, F2R, TGM2, HSP90AA4P, COL1A2, MAPK1, ZBTB16, PYHIN1, ELOVL5, AP5B1, IFITM3, CTSD, NOP56, RIF1, CCNG1, YWHAZ, TMEM43,
DOCK3, DBI, CXCR4, MMP2, FBLN1, CDC42SE1, IFNGR1, G0S2, BAG6, PDZK1P1, TNFRSF12A, TSSC4, CCND1, LYN, FRY, MT1X, FAHD1, FLNA, GLS, ANGPTL3, ANXA4, ABHD3, LIN7A, SLC39A6, HPGDS,
CUL5, EIF4E, SH3BGRL3, AKR1C4, SRR, ZYX, IGF1, KLK8, AIDA, CTSS, COL6A2, CNP, LRCH3, AKR1C2, TF, CASP7, PROCR, ANXA3, ATXN3, GLS2, FBXO9, FHL2, MAPK8, TP53, DEPDC7,
FCGR1BP, EMB, SNAP23, PIK3R1, UNC5CL, S100A9, ANXA2, KRTAP4-6, RGN, PRKCD, GSTA2, CRTAP, ERAP1, IGF2R, BMF, LGALS2, COL4A1, APC, ACP5, PYCARD, BCL2L2, WLS, ATP6V1D, AGFG1, CAPG,
FBXO6, RAB8B, JAK2, AKT1, AGT, CEMIP2, SUMO2, MXI1, PDGFA, PLSCR1, PDGFRA, LGMN, PSEN1, COL3A1, KYNU, PLAT, GGA3, GNPDA1, BNIP3L, PRR15, NAGK, PELO, ECM1, NCKAP1L, ARL11,
NOS2, NAT8, CYBB, SMAD1, SREBF1, S100A6, OTUB2, MYLK3, PPP1CA, IGFBP3, CDH5, U2SURP, CUEDC1, TUBG1, TRIM28, PSTPIP1, ADRA1B, TOMM20, FHL1, FYN, ACTB, FOXA2, TTC28, MVP, RABGAP1L,
PSMD7, SIRT2, COL6A1, RASSF4, ELAVL1, BIRC3, KRTAP4-12, KLF6, HEXIM1, NCOR2, CNPY4, CD4, DPH1, SASH3, AR, STAT1, NAT8B, PLIN3, NDRG2, CHSY1, SLC20A1, IFRD1, OTC, GJA1, NFKBIZ,
IGFALS, LPL, PGR, HLA-DRA, DPP7, ACTA1, ANXA7, INPPL1, SARAF, TKFC, ACTL7B, SYNRG, ANXA2P2, CYBA, GBP2, MAPK8IP1, ZDHHC2, ANXA1, PREP, DHRS3, TGFBR1, RNF24, RAB40B, TBC1D9, PAX8,
PRNP, CCDC126, VASP, KRT18, CXCL1, HDAC6, ITGB1, TAPBP, GNAI1, ABL2, PROC, COX5B, ALKBH7, SOCS2, HADH, PCM1, KANK1, INPP5D, FCGR1A, CD53, CD68, DYSF, EHD2, CXCL9, CXCL12,
S100A10, ACOT9, GAN, KTN1, FMNL2, BCL2L1, CRK, A2M, HSPA4, CD63, RBM3, PYCR1, SIRT7, ZRANB1, DDX10, EP300, ARHGEF6, HK3, DCXR, RPS5, FXYD6, B4GALT5, STARD13, PARP14, NR4A1,
CDKN3, HLA-DQA2, SPARC, ARPC1B, RAC2, PLOD2, CTBP2, ZEB2, POT1, FLI1, ARHGAP9, BTN2A2, CD5L, RCN2, SLC4A7, KCNJ8, HYCC2, RPL30, ROCK1, APBA1, ITGAV, CCL23, PHGDH, CCL5, LAPTM5,
DCK, NSMF, IGF2BP3, GBP1, NID1, SLC23A1, IL18BP, SHCBP1, EVL, PPP1R3B, GSTA5, MAPK8IP2, MSI1, MFAP4, PRKAB2, SERPINH1, IL4, AGTR1, IL18, SMC5, BBOX1, SLFN12L, CASP12, ALDH1B1, AKTIP,
CFL1, FGR, UBC, PPP1R18, TPM4, SOX7, BASP1, COL1A1, MAPK14, WFDC2, PCK2, PLPP1, TNFAIP8, COL5A2, UBQLN1, ITGB2, CUL4A, SRGN, CTRC, INHBC, TSPO, TFAP4, CYTH2, PXDN, ABLIM3,
ACTA2, YPEL3, OTUD5, FMNL1, ACBD4, LURAP1L, DAO, AKR1B1, LTBP1, GPAA1, PTAFR, RCHY1, ACD, BAX, ZNF638, GOLT1B, ACP1, RB1, TGFB2, OLFML3, KRT8, PTPN18, ITSN2, LMO2, REEP5,
UNC119, SCD, ARF6, SGK2, ABCC5, CALCR, RETREG1, ITGA2B, ZDHHC13, MIS12, FAN1, ITGB3, FOXO1, HGF, ANO6, TMEM109, PLAC8, SLC24A1, FCGR3A, HNRNPA1, IL33, CTTNBP2NL, TRA2A, SS18L2, HNRNPA1L2,
FXYD2, PLEK, PTGDS, SIGLEC14, USP38, MID1IP1, ZNF451, LPXN, HSPA5, CASP4, IGFBP2, SLC46A1, CD38, FN1, TIMP2, PEA15, TRAFD1, MAGEE1, AKR1C1, TMBIM4, GNGT2, LRP1, CD83, NEDD4, BGLAP,
UGCG, LIMS2, APOBEC1, DPP4, MEPCE, COL4A2, GGH, HMOX1, GC, RGS3, HOXC11, RAB32, ZNF146, MAP1LC3A, SMAD3, HCK, GBP3, SULT1C2, LTA4H, MSN, BCR, MMP9, YWHAG
